microRNA set: WP458 Inflammatory Response Pathway
Species: Mus musculus
Database: miEAA, miRWalk Pathways mature

microRNAs (8):
- mmu-let-7b-5p
- mmu-miR-124-3p
- mmu-miR-146a-5p
- mmu-miR-17-5p
- mmu-miR-1a-3p
- mmu-miR-29a-3p
- mmu-miR-29b-3p
- mmu-miR-541-5p
